GO term: DNA repair-dependent chromatin remodeling
Species: Candida tropicalis MYA-3404
Database: Gene Ontology annotations
Description: A chromatin remodeling process that allows DNA repair enzyme to access genomic DNA and repair DNA lesions.
Identifier: GO:0140861
Synonyms: DNA damage-dependent chromatin remodelling
Parent terms: is a chromatin remodeling; part of DNA damage response
Aspect: biological process
Evidence codes: IEA electronic annotation

Genes annotated directly (2):
- HAT2 (Hat2p): acts upstream of or within, IEA
- HAT1 (histone acetyltransferase catalytic subunit): acts upstream of or within, IEA
